microRNA set: cellular response to diterpene (GO:1904630)
Species: Rattus norvegicus
Database: miEAA, GO Annotations indirect mature

microRNAs (2):
- rno-miR-146a-5p
- rno-miR-9a-5p
